GO term: response to Gram-positive bacterium
Species: Drosophila melanogaster
Database: Gene Ontology annotations
Description: Any process that results in a change in state or activity of a cell or an organism (in terms of movement, secretion, enzyme production, gene expression, etc.) as a result of a stimulus from a Gram-positive bacterium.
Identifier: GO:0140459
Parent terms: is a response to bacterium
Aspect: biological process
Evidence codes: IEP expression pattern

Genes annotated directly (4):
- lncRNA:CR33942 (long non-coding RNA:CR33942): involved in, IEP PMID:35379744
- GNBP-like3 (GNBP-like 3): involved in, IEP PMID:38175756
- BaraA1 (Baramicin A1): involved in, IEP PMID:36917667
- asRNA:CR46018 (antisense RNA:CR46018): involved in, IEP PMID:34174242
